Organism: Homo sapiens
Source: miEAA, miRPathDB GO Biological process mature

microRNAs (5):
hsa-miR-92a-3p, hsa-miR-16-5p, hsa-miR-324-5p, hsa-miR-100-5p, hsa-miR-331-3p

microRNA set: anaphase-promoting complex-dependent catabolic process
